Organism: Homo sapiens
Source: DisGeNET, all sources
Class: Finding

Score 0.1 to 0.3 (42):
AKT1 ALDH3A2 ATP6V1B2 BRAF LYST CYP11B1 CYP17A1 DKC1 GNAS HRAS HSD3B2 INSR KCNH1 KRAS MC2R MYO5A PARN PAX6 POR MAP2K1 MAP2K2 PTEN STAR TERT AAAS
TP63 AIP USP8 TXNRD2 GJB6 NNT TINF2 GMPPA SLC40A1 RTEL1 MRAP HAMP TRAPPC11 CDH23 ACD GPR101 HJV

Disease: Generalized hyperpigmentation
UMLS: C4024878
